# ZNF704 (zinc finger protein 704)

Organism: Homo sapiens
Source: ChEA3 tissue library, retina
Content: genes co-expressed with the factor in samples of this tissue

Co-expressed genes (300):
ILDR2, LGR4, RORB, FAM184B, PHIP, SLCO5A1, CSRNP3, MAGI1, ZEB2, PRDM13, MYB, DENND11, CCDC88A, CPSF6, TRIM13, ASCL1, UBR5, GLI3, TRDMT1, ADGRL3, NKTR, LHX9, ZBTB10, PTPRZ1, ANKRD20A2P,
NEUROG2, HECTD2, CREB1, KALRN, TTC23L, SOX4, EPHB2, ZNF292, PROKR1, SORCS1, THSD7A, LRP6, ARHGEF26, CHD7, PURG, ZNF454, RFX3, FBXW7, FRYL, TTC21B, ADGRL2, CREBZF, PHF20L1, PGAP1, MED13L,
MARCKS, MEIS1, PLXNC1, MAB21L1, NAA16, PLPPR1, FAT3, NWD2, STAG3, DPY19L2, ZNF84, TFDP2, ZSCAN23, CXXC4, NRARP, SENP7, BAZ2B, ZNF385D, RBM12B, PTPRD, NSD3, FUT9, STON1, P2RY1, N4BP2,
ATF7IP, PCDHB12, AMER2, ADGRB3, SRGAP3, MOB3B, FOXP2, TIA1, HES5, ZFP62, LRRTM3, ZNF117, GRIP1, NCAM1, BHLHE22, LRRTM2, TMTC2, TRIM71, SSBP2, ZNF662, DCAF16, RP11-195B21.3, SCN3A, STOX2, CLVS1,
ZNF248, PCDHB3, TET1, ZNF608, EPC2, RP11-488L18.6, PTPRG, TTC14, CDH12P2, CTD-2517O10.5, SREK1, ZC3H12C, RPL12P30, LCORL, SF3B1, TRIM24, GRIK2, CCDC14, STAG1, TRIM33, ZBTB37, AIF1L, GTF2IRD2B, NBEA, BACH2,
RGS22, CNOT2, RIPOR2, SFPQ, NR2E1, SEPSECS, GPM6A, CTD-2195M15.1, PCM1, DST, IGSF9B, CR848007.2, PAN3, DMTF1, TNKS, ERV3-1, NR2C2, NSUN6, EMSY, MON2, PRRT4, CRACD, EML4, ZNF354C, PTPRQ,
RP11-3B12.4, PCDHB19P, CNTLN, ANKRD20A1, HNRNPH1, C2CD5, RP11-480N24.4, RP11-295P9.13, EPHA5, ZNF300P1, P2RY12, MPPED2, SOX2, ARHGAP21, ZNF300, PHF14, PNISR, PDS5B, MED23, PLEKHA1, MTF2, TUT4, MTERF2, PAX6, DLL1,
TOP2B, ZNF596, PCDHB18P, CNTRL, SP3, KLF12, UBN2, USP47, HEYL, POU3F2, NOTCH1, DAPK1, PDE7A, EEPD1, NIPBL, C8orf44, WDFY3, LRRN3, CENPC, SCYL3, TDRD6, PLXNA2, PRDM10, GTF2I, KMT5B,
SNRPGP10, STON2, RBM5, TMEM218, HP1BP3, MMP16, PPIEL, MED28, UHRF2, PGBD4P3, DPY19L2P1, RASGEF1B, SNX18P4, C9orf72, PTF1A, ZKSCAN7, EFCAB7, CUX2, MSL2, RGS17, SNCAIP, PCDHB15, FAM117B, RP11-1023L17.1, PCGF3,
ZNF713, RP11-204M4.1, RP11-524C21.1, CROCCP3, PTPRO, GRIN3A, VASH2, ANKRD26P4, PHTF1, ANKRD36, RIF1, GLYATL1P2, CCNT2, NEUROD4, SNAPC3, MVB12B, GRIA4, NHLRC3, PVRIG, NHLRC2, AKT3, FZD5, MAPK8, L1TD1, LFNG,
CNOT6L, PBX1, MAP3K7, CEP97, BTNL2, C2orf68, SAMTOR, KIAA1958, ZNF638, SECISBP2, RP11-183E9.2, SACS, OGA, ZNF140, PRDM1, MATR3, ART3, KDM5A, ANAPC4, MASP2, TRMT13, NSD1, HNRNPU, ANGPTL1, NRCAM,
SLC10A7, SLC25A27, FUBP1, ANKRD10, PPWD1, ACVR2B, KIDINS220, ZNF3, WDR33, ZFP37, ZMYM2, CEP68, RNPC3, CTC-493P15.2, RP3-403A15.5, UBXN7, N4BP2L2, KCNMB4, U2SURP, CAND1, WDR19, ZNF678, MIR1915HG, ADGRA3, ANKRD36C
